Disease: neurodevelopmental disorder with microcephaly, absent speech, and hypotonia
Species: Xenopus laevis
Database: Alliance of Genome Resources disease annotations
Description: An autosomal recessive intellectual developmental disorder that is characterized by global developmental delay, hypotonia with virtually no motor skill acquisition, and profoundly impaired intellectual development with absent speech and that has material basis in homozygous or compound heterozygous mutation in the FLVCR1 gene on chromosome 1q32.
Identifier: DOID:0051030
Synonyms: NEDMISH
Parent terms: is a autosomal recessive intellectual developmental disorder; is a microcephaly; is a Muscle Hypotonia; is a speech disorder
Evidence codes: IEA electronic annotation

Associated genes (2):
- flvcr1.L (FLVCR choline and heme transporter 1 L homeolog): implicated via orthology, IEA based on FLVCR1 (Hsa)
- flvcr1.S (FLVCR choline and heme transporter 1 S homeolog): implicated via orthology, IEA based on FLVCR1 (Hsa)
